# NPM1 (nucleophosmin 1)

Organism: Homo sapiens
Source: TFLink, small- and large-scale evidence

Targets (11):
ATF5, BRD4, CCND1, CDKN1A, DNMT1, ELF4, MDM2, PTPN6, RPL3, TAF1A, USP7
